GO term: dimethylallyltranstransferase activity
Species: Rattus norvegicus
Database: Gene Ontology annotations
Description: Catalysis of the reaction: dimethylallyl diphosphate + isopentenyl diphosphate = (2E)-geranyl diphosphate + diphosphate.
Identifier: GO:0004161
Synonyms: dimethylallyltransferase activity; geranyl diphosphate synthase activity
Parent terms: is a prenyl diphosphate synthase activity
Aspect: molecular function
Evidence codes: IBA biological aspect of ancestor; IEA electronic annotation; ISO sequence orthology

Genes annotated directly (2):
- Fdps (farnesyl diphosphate synthase): enables, IEA; IBA; ISO
- Ggps1 (geranylgeranyl diphosphate synthase 1): enables, IEA
